Signaling by GPCR
Homo sapiens, Harmonizome dataset Reactome Pathways 2024

Link: https://reactome.org/PathwayBrowser/#/R-HSA-372790
Set type: pathway
Association: protein-pathway associations from curated pathways
Measurement: association by literature curation

Genes (703):
ABHD12, ABHD6, ABR, ACKR1, ACKR2, ACKR3, ACKR4, ADCY1, ADCY2, ADCY3, ADCY4, ADCY5, ADCY6, ADCY7, ADCY8, ADCY9, ADCYAP1, ADCYAP1R1, ADGRE1, ADGRE2, ADGRE3, ADGRE5, ADM, ADM2, ADORA1,
ADORA2A, ADORA2B, ADORA3, ADRA1A, ADRA1B, ADRA1D, ADRA2A, ADRA2B, ADRA2C, ADRB1, ADRB2, ADRB3, AGT, AGTR1, AGTR2, AHCYL1, AKAP13, AKT1, AKT2, AKT3, ANXA1, APLN, APLNR, APP, ARHGEF1,
ARHGEF10, ARHGEF10L, ARHGEF11, ARHGEF12, ARHGEF15, ARHGEF16, ARHGEF17, ARHGEF18, ARHGEF19, ARHGEF2, ARHGEF25, ARHGEF26, ARHGEF3, ARHGEF33, ARHGEF35, ARHGEF37, ARHGEF38, ARHGEF39, ARHGEF4, ARHGEF40, ARHGEF5, ARHGEF6, ARHGEF7, ARHGEF9, ARRB1,
ARRB2, AVP, AVPR1A, AVPR1B, AVPR2, BDKRB1, BDKRB2, BRS3, BTK, C3, C3AR1, C5, C5AR1, C5AR2, CALCA, CALCB, CALCR, CALCRL, CALM1, CAMK2A, CAMK2B, CAMK2D, CAMK2G, CAMK4, CAMKK1,
CAMKK2, CASR, CCK, CCKAR, CCKBR, CCL1, CCL11, CCL13, CCL16, CCL17, CCL19, CCL2, CCL20, CCL21, CCL22, CCL23, CCL25, CCL27, CCL28, CCL3, CCL3L1, CCL4, CCL4L1, CCL5, CCL7,
CCR1, CCR10, CCR2, CCR3, CCR4, CCR5, CCR6, CCR7, CCR8, CCR9, CCRL2, CD55, CDC42, CDK5, CGA, CHRM1, CHRM2, CHRM3, CHRM4, CHRM5, CMKLR1, CNR1, CNR2, CORT, CREB1,
CRH, CRHBP, CRHR1, CRHR2, CX3CL1, CX3CR1, CXCL1, CXCL10, CXCL11, CXCL12, CXCL13, CXCL16, CXCL2, CXCL3, CXCL5, CXCL6, CXCL8, CXCL9, CXCR1, CXCR2, CXCR3, CXCR4, CXCR5, CXCR6, CYSLTR1,
CYSLTR2, DAGLA, DAGLB, DGKA, DGKB, DGKD, DGKE, DGKG, DGKH, DGKI, DGKK, DGKQ, DGKZ, DHH, DRD1, DRD2, DRD3, DRD4, DRD5, ECE1, ECE2, ECT2, EDN1, EDN2, EDN3,
EDNRA, EDNRB, EGFR, F2, F2R, F2RL1, F2RL2, F2RL3, FFAR1, FFAR2, FFAR3, FFAR4, FGD1, FGD2, FGD3, FGD4, FN1, FPR1, FPR2, FPR3, FSHB, FSHR, FZD1, FZD10, FZD2,
FZD3, FZD4, FZD5, FZD6, FZD7, FZD8, FZD9, GABBR1, GABBR2, GAL, GALR1, GALR2, GALR3, GAST, GCG, GCGR, GHRH, GHRHR, GHRL, GHSR, GIP, GIPR, GLP1R, GLP2R, GNA11,
GNA12, GNA13, GNA14, GNA15, GNAI1, GNAI2, GNAI3, GNAL, GNAQ, GNAS, GNAT1, GNAT2, GNAT3, GNAZ, GNB1, GNB2, GNB3, GNB4, GNB5, GNG10, GNG11, GNG12, GNG13, GNG2, GNG3,
GNG4, GNG5, GNG7, GNG8, GNGT1, GNGT2, GNRH1, GNRH2, GNRHR, GPBAR1, GPER1, GPHA2, GPHB5, GPR132, GPR143, GPR15, GPR150, GPR17, GPR176, GPR18, GPR183, GPR20, GPR25, GPR27, GPR31,
GPR32, GPR35, GPR37, GPR37L1, GPR39, GPR4, GPR45, GPR55, GPR65, GPR68, GPR83, GPR84, GPRC6A, GPSM1, GPSM2, GPSM3, GRB2, GRK2, GRK3, GRK5, GRK6, GRM1, GRM2, GRM3, GRM4,
GRM5, GRM6, GRM7, GRM8, GRP, GRPR, HBEGF, HCAR1, HCAR2, HCAR3, HCRT, HCRTR1, HCRTR2, HEBP1, HRAS, HRH1, HRH2, HRH3, HRH4, HTR1A, HTR1B, HTR1D, HTR1E, HTR1F, HTR2A,
HTR2B, HTR2C, HTR4, HTR5A, HTR6, HTR7, IAPP, IHH, INSL3, INSL5, ITGA5, ITGB1, ITPR1, ITPR2, ITPR3, ITSN1, KALRN, KEL, KISS1, KISS1R, KNG1, KPNA2, KRAS, LHB, LHCGR,
LPAR1, LPAR2, LPAR3, LPAR4, LPAR5, LPAR6, LTB4R, LTB4R2, MAPK1, MAPK3, MAPK7, MC1R, MC2R, MC3R, MC4R, MC5R, MCF2, MCF2L, MCHR1, MCHR2, MGLL, MLN, MLNR, MMP3, MTNR1A,
MTNR1B, NBEA, NET1, NGEF, NLN, NMB, NMBR, NMS, NMU, NMUR1, NMUR2, NPB, NPBWR1, NPBWR2, NPFF, NPFFR1, NPFFR2, NPS, NPSR1, NPW, NPY, NPY1R, NPY2R, NPY4R, NPY5R,
NRAS, NTS, NTSR1, NTSR2, OBSCN, OPN1LW, OPN1MW, OPN1SW, OPN3, OPN4, OPN5, OPRD1, OPRK1, OPRL1, OPRM1, OXER1, OXGR1, OXT, OXTR, P2RY1, P2RY10, P2RY11, P2RY12, P2RY13, P2RY14,
P2RY2, P2RY4, P2RY6, PAK1, PCP2, PDE10A, PDE11A, PDE1A, PDE1B, PDE1C, PDE2A, PDE3A, PDE3B, PDE4A, PDE4B, PDE4C, PDE4D, PDE7A, PDE7B, PDE8A, PDE8B, PDPK1, PDYN, PENK, PF4,
PIK3CA, PIK3CG, PIK3R1, PIK3R2, PIK3R3, PIK3R5, PIK3R6, PLA2G4A, PLCB1, PLCB2, PLCB3, PLCB4, PLEKHG2, PLEKHG5, PLPPR1, PLPPR2, PLPPR3, PLPPR4, PLPPR5, PLXNB1, PMCH, PNOC, POMC, PPBP, PPP1CA,
PPP1R1B, PPP2CA, PPP2CB, PPP2R1A, PPP2R1B, PPP2R5D, PPP3CA, PPP3CB, PPP3CC, PPP3R1, PPY, PREX1, PRKACA, PRKACB, PRKACG, PRKAR1A, PRKAR1B, PRKAR2A, PRKAR2B, PRKCA, PRKCB, PRKCD, PRKCE, PRKCG, PRKCH,
PRKCQ, PRKX, PRLH, PRLHR, PROK1, PROK2, PROKR1, PROKR2, PSAP, PTAFR, PTCH1, PTCH2, PTGDR, PTGDR2, PTGER1, PTGER2, PTGER3, PTGER4, PTGFR, PTGIR, PTH, PTH1R, PTH2, PTH2R, PTHLH,
PYY, QRFP, QRFPR, RAMP1, RAMP2, RAMP3, RASGRF2, RASGRP1, RASGRP2, RGR, RGS1, RGS10, RGS11, RGS12, RGS13, RGS14, RGS16, RGS17, RGS18, RGS19, RGS2, RGS20, RGS21, RGS22, RGS3,
RGS4, RGS5, RGS6, RGS7, RGS8, RGS9, RGSL1, RHO, RHOA, RHOB, RHOC, RLN2, RLN3, ROCK1, ROCK2, RPS6KA1, RPS6KA2, RPS6KA3, RRH, RXFP1, RXFP2, RXFP3, RXFP4, S1PR1, S1PR2,
S1PR3, S1PR4, S1PR5, SAA1, SCT, SCTR, SHC1, SHH, SMO, SOS1, SOS2, SRC, SST, SSTR1, SSTR2, SSTR3, SSTR4, SSTR5, SUCNR1, TAAR1, TAAR2, TAAR5, TAAR6, TAAR8, TAAR9,
TAC1, TAC3, TACR1, TACR2, TACR3, TAS1R1, TAS1R2, TAS1R3, TAS2R1, TAS2R10, TAS2R13, TAS2R14, TAS2R16, TAS2R19, TAS2R20, TAS2R3, TAS2R30, TAS2R31, TAS2R38, TAS2R39, TAS2R4, TAS2R40, TAS2R41, TAS2R42, TAS2R43,
TAS2R45, TAS2R46, TAS2R5, TAS2R50, TAS2R60, TAS2R7, TAS2R8, TAS2R9, TBXA2R, TIAM1, TIAM2, TRH, TRHR, TRIO, TRPC3, TRPC6, TRPC7, TSHB, TSHR, UCN, UCN2, UCN3, UTS2, UTS2B, UTS2R,
VAV1, VAV2, VAV3, VIP, VIPR1, VIPR2, WNT1, WNT10A, WNT10B, WNT11, WNT16, WNT2, WNT2B, WNT3, WNT3A, WNT4, WNT5A, WNT6, WNT7A, WNT7B, WNT8A, WNT8B, WNT9A, WNT9B, XCL1,
XCL2, XCR1, XK
